Organism: Homo sapiens
Source: ChEA3 tissue library, breast
Content: genes co-expressed with the factor in samples of this tissue

Co-expressed genes (300):
EPS15P1, ZNF774, FBXO48, RP11-386I23.1, IZUMO1, DNAI4, MDH1B, RP11-308D16.2, ANKS4B, ANKUB1, RP11-10O17.1, ZNF674, DPY19L2P2, KCNG4, RP11-74M13.4, CCDC38, RP11-286N22.8, ZNF490, RNFT2, MCF2L2, GALR1, SLC36A2, GOLGA6L6, MYCBPAP, TLCD2,
PDE6A, ZKSCAN3, KIR3DX1, DCDC1, AGBL1, CFAP221, ONECUT3, RP11-169L17.3, AL590235.1, BCL2L15, PNLIPRP1, TSGA13, CA5A, KCTD19, LRRTM4, RP11-307A17.2, RP11-455G16.1, HYAL4, ZNF765, ZNF844, ATP1A4, GOLGA6L22, AC073065.3, DUX4L19, AMD1P4,
SULT1C4, TCF21, SCN3B, CCDC30, BNIP3P28, GPR173, ZNF665, CCNB3P1, GEMIN6, NKAP, SAG, CES3, ZNF556, CT476828.21, CT476828.5, AGBL4, AC156455.2, MTCO1P25, AC008072.1, DUX4L16, C2orf81, KRTAP5-11, POU6F2, SMIM31, RP11-12A20.7,
SPIB, TPTE2P6, OLA1P3, FAM74A4, CHRNA7, FRMPD1, NPHP1, CYB5R5, RP11-566K19.12, SLC26A8, RILPL2, INO80C, RP11-12A20.6, TMEM130, ZNF585A, MED9, SLC7A14, CDH8, PATE4, ZNF225, CHST6, SLC4A5, ACBD7, ROCK1P1, CNDP1,
PCDHA9, ZNF519, ACOT11, RP11-15G8.1, RAD51D, PRND, RP11-111M22.2, PPP5D1P, RP11-480I12.9, IDO2, GTF2IP7, SIGLEC8, TCF23, GADL1, CCDC127, ALG11, RPP14, HAP1, LCTL, ZNF670-ZNF695, SULT1C5P, RP11-570L14.1, ZNF320, ZNF554, RAD9B,
OPRD1, CATSPERG, MAST1, OTUD6A, CTD-3088G3.8, TMEM236, FER1L6, FAM153B, KCNE1, MYLK3, LRRC27, SNX29P2, PNLIPP1, NPFFR1, SEPTIN7P2, GPR137C, IGFL4, ZNF716, ATP10B, MEIOC, DCC, DRAXIN, LILRA2, ZNF157, RNF125,
AC007040.11, SLC47A1, C8orf34, RP5-1000K24.2, SLC14A2, RP11-347C12.3, HEMK2, KIF6, OR5C1, HOGA1, TMC2, XKR4, IGHVII-20-3, ZNF383, AL354828.1, MORN3, RP11-216M21.1, SEC14L6, BSND, UNC80, MACROD2, TOGARAM2, TPH2, OR7D2, RP11-58E21.1,
RP11-617J18.1, VWC2, ZNF793, NMNAT1, SLC25A34, LRRC74B, RP11-339B9.1, MSANTD1, KIN, WSCD1, SLC17A7, SCN8A, ZNF345, TMEM266, CLEC4M, FOXL2NB, FAM169BP, GUSBP5, CT476828.20, DLEU1, CFAP92, CSF2RA, KCNV1, LRRN4CL, OR7E94P,
FGF13, CDHR4, MPLKIP, MOGAT3, NPAP1P3, HYKK, CYP3A5, SCLY, SPDYE14, ZIK1P1, RP11-44F14.1, GRID2, RASEF, ZNF285, OR51E2, MRPS17P1, ELOCP33, CECR2, ZNF321P, ZNF19, ZNF365, DNAH9, ZNF850, CCDC125, AL023806.1,
GSG1, PLA2G4D, REDIC1, SSBP2, KLRD1, MAS1, RDH16, WNT9B, TVP23A, IQCF3, CRPPA, PDE10A, C4BPB, LRRC57, HINFP, NANOG, AL354828.2, UNC13C, MTRFR, SLC68A1, NOS1, FBXW10, CREG2, TMEM169, EYS,
AP006285.1, AP006285.2, NAGPA, SFTPB, CDH7, DUSP19, ZNF430, BORCS8, CAPS2, HELB, MIR9-1HG, C16orf95, ZNF347, KCNA7, CTCFL, CRYBB2P1, STK33, PRR19, ZFPM2, CICP27, CATSPER2, TCAF2, EYA3, RP5-1063M23.3, C2orf92,
LGALS9C, EPPIN, ZNF506, AC008132.13, GTF2IP11, RP11-644F5.10, CATSPERB, TTC34, AP005901.1, MYOM3, FAM47E, LYPLA2P3, PACRGL, PRDM14, SLC6A20, ZFR2, RP11-2I17.1, SMG1P7, RP11-452D2.2, ZNF829, MTO1, UQCRHL, RP11-586D19.1, NPAP1, FHAD1

Transcription factor: HOXB13 (homeobox B13)
